# serine-tRNA ligase activity

Organism: Bos taurus
Source: Gene Ontology annotations
Aspect: molecular function
Evidence codes: IBA biological aspect of ancestor; IDA direct assay; IEA electronic annotation; ISS sequence or structural similarity

Catalysis of the reaction: ATP + L-serine + tRNA(Ser) = AMP + diphosphate + L-seryl-tRNA(Ser). Also catalyzes the formation of L-seryl-tRNA(Sec) from tRNA(Sec), the special tRNA for selenocysteine.

Genes annotated directly (2):
- SARS2 (seryl-tRNA synthetase 2, mitochondrial): enables, IDA PMID:10764807; IEA; IBA
- SARS1 (seryl-tRNA synthetase 1): enables, IEA; ISS; IBA

Identifier: GO:0004828
Synonyms: seryl-tRNA synthetase activity
Parent terms: is a aminoacyl-tRNA ligase activity
